Organism: Homo sapiens
Source: ChEA3 tissue library, colon
Content: genes co-expressed with the factor in samples of this tissue

Co-expressed genes (300):
RIF1, FANCM, BRIP1, CEP192, ZZZ3, ATR, CEP295, BRCA2, ZNF107, ZNF594, RBL1, KIF20B, SMARCAD1, ZGRF1, HELLS, KNL1, CNOT7, CEP78, UBA6, ASPM, G2E3, MIS18BP1, CPSF6, ATAD5, ABCA11P,
KIF24, PTCD3, AQR, KRR1, GDAP1, ICE2, ATRX, CEP97, ZCCHC4, ZNF644, BDP1, TRIM59, LMBR1, FSD1L, TAS2R15P, AFG2A, RUFY2, PAXIP1, ZNF286A, POFUT3, ZNF121, MPHOSPH9, NAA25, CENPE, CEP152,
POLA1, ANAPC1, ZNG1A, CTD-2561J22.2, ZNF207, TRIM33, MATR3, TEX10, MCM8, DIS3, BRWD1, USP37, ZNF451, ADAM22, TMEM161B, EDRF1, ZMYM1, FBXO22, PCNX4, ZNF695, MTAP, TTC21B, ASCC3, FANCB, TAS2R14,
PHF14, DNA2, ESCO2, MTBP, ALMS1, GTPBP10, FZD3, WDR36, ZNF616, CENPI, ZNF280C, TNPO1, CPSF2, CLASP2, FAM149B1, GPR22, NKAPD1, LRBA, MGA, CCDC66, RAPGEF6, GTF3C3, KNTC1, ACACA, ASB14,
FAM185A, FAF1, DCAF16, TTF2, KIF18A, THOC2, ZRANB3, PCM1, SLF2, U2SURP, FBXL4, KRABD5, GNPDA2, FAT1, CEP128, VMA21, TAS2R30, KIAA1958, NUP43, KIF15, CIP2A, HNRNPRP1, FIRRM, MDN1, CEP76,
KIF14, TRPM7, MKLN1, DPY19L1P1, GMPS, CCDC15, PARPBP, KCNMB2, CSPP1, AASDH, CAND1, ORC2, RPS6KB1, POLQ, TOPBP1, GAPVD1, GATC, SP4, ZNF780B, VPS41, SENP6, FAM204A, NFXL1, KIAA1549, SCLT1,
TPP2, THADA, UBR1, YEATS2, SRSF10, DLEU7, THAP5, USP34, NCBP1, LRRC58, DDX10, PHIP, CPAP, RSRC1, SBNO1, ZNF587B, ZBTB41, DNAJB14, PLEKHA8, AP000866.1, CRYZP1, LCORL, ZNF714, GPR180, HLCS,
ELP2, MMS22L, TPR, RPL17P25, TUT4, RAD18, RAD50, RPGRIP1L, ANKIB1, MARCHF7, AC159540.14, NUP35, TRIM37, MTPAP, INTS7, STXBP4, CEP83, CHEK1, NUP107, PIAS2, DEPDC1, ZFYVE16, BLM, CEP57L1, RO60,
ZBTB35, TMPO, XPO1, EML5, FANCD2, RAB3GAP2, NEU3, NUP133, AHCTF1, MAP3K7, C1GALT1P1, SGO2, NUP205, NOC3L, RIMKLBP2, RYK, UTP20, BRI3BPP1, BTAF1, PDS5A, PAXBP1, VPS13A, EXOC5, RFC1, TASOR2,
CDC40, CPLANE1, TMEM64, CYP19A1, ARID2, SMC4, PRR4, CCSAP, TAS2R31, ANKRD36, RANBP17, SLK, BRAF, TAS2R18P, SLC25A36, RP11-420K14.6, TSEN2, CEP57, GAPDHP55, RBM12B, VTI1A, VWA8, WRN, NAA15, GAS2L3,
NBAS, RBM26, GARNL3, SASS6, HBS1L, NEMF, PPP6R3, COA1, ERCC6L2, DNAH14, FER, NUP155, RPE, CDC7, VIRMA, NF1, MSH3, WDR76, RP11-497H16.5, BRCA1, FSBP, ZNF519, MIOS, ACTR3B, CENPF,
PCNX1, MLH3, SMU1, AC003989.4, TRIT1, RPL23P4, TBC1D32, CHRNG, ANGEL2, STXBP5L, USP25, GSTCD, BCLAF1, SHPRH, ICE1, ZC3H14, FAM185BP, HSPA4L, MOB1B, SLC25A14P1, RANBP2, UBE3A, PTCD2, EPC2, AC002543.2

Transcription factor: ZNF680 (zinc finger protein 680)
